Organism: Mus musculus (genes given as human orthologs)
Source: Harmonizome dataset MPO Gene-Phenotype Associations
Set type: phenotype
Association: gene-phenotype associations from phenotyping studies of knockout mice
Measurement: association by various assays depending on phenotype

Genes (9):
- TBX3 (T-box transcription factor 3)
- POPDC2 (popeye domain cAMP effector 2)
- MEF2C (myocyte enhancer factor 2C)
- TBX5 (T-box transcription factor 5)
- POPDC1 (popeye domain cAMP effector 1)
- NKX2-5 (NK2 homeobox 5)
- FGFR2 (fibroblast growth factor receptor 2)
- SP4 (Sp4 transcription factor)
- SHOX2 (SHOX homeobox 2)

Gene set: abnormal impulse conducting system morphology
any structural anomaly in the impulse-conducting system composed of modified cardiac muscle and having the power of spontaneous rhythmicity and conduction more highly developed than the rest of the heart (Mammalian Phenotype Ontology, MP_0004123)
Link: http://www.informatics.jax.org/searches/Phat.cgi?id=MP:0004123
